# positive regulation of extracellular exosome assembly

Organism: Canis lupus familiaris
Source: Gene Ontology annotations
Aspect: biological process
Evidence codes: IBA biological aspect of ancestor; IEA electronic annotation

Any process that activates or increases the frequency, rate or extent of extracellular vesicular exosome assembly.

Genes annotated directly (2):
- SDC1 (syndecan 1): involved in, IBA; IEA
- SDC4 (syndecan 4): involved in, IBA; IEA

Identifier: GO:1903553
Synonyms: up regulation of extracellular vesicular exosome assembly; up-regulation of extracellular vesicular exosome assembly; upregulation of extracellular vesicular exosome assembly
Parent terms: is a positive regulation of organelle assembly; is a regulation of extracellular exosome assembly
Regulates: positively regulates extracellular exosome assembly
